Organism: Homo sapiens
Source: Harmonizome dataset GeneRIF Biological Term Annotations
Set type: biological term
Association: gene-biological term associations from literature-supported statements describing functions of genes
Measurement: association by literature curation

Genes (18):
TGFB1, MUC4, APOC3, CRYGD, VEGFA, CFH, CGA, NLRP3, CYP3A5, BRAF, APP, PIAS3, ARMS2, TAS2R38, PSEN1, MUC5AC, APOC1, GH1

Gene list: formulation
